GO term: retinal dehydrogenase (NAD+) activity
Species: Canis lupus familiaris
Database: Gene Ontology annotations
Description: Catalysis of the reaction: retinal + NAD+ + H2O = retinoate + NADH. Acts on both 11-trans and 13-cis forms of retinal.
Identifier: GO:0001758
Parent terms: is a aldehyde dehydrogenase (NAD+) activity
Aspect: molecular function
Evidence codes: IBA biological aspect of ancestor; IEA electronic annotation

Genes annotated directly (3):
- ALDH1A3 (aldehyde dehydrogenase 1 family member A3): enables, IEA
- ALDH8A1 (aldehyde dehydrogenase 8 family member A1): enables, IBA; IEA
- DHRS4 (dehydrogenase/reductase 4): enables, IEA
